Phenotype: decreased protein-protein interaction during mitotic S phase
Species: Schizosaccharomyces pombe
Database: PomBase single-locus phenotype annotations
Description: A molecular function phenotype in which the binding of one protein to another occurs to a lower extent than normal during S phase of the mitotic cell cycle. The relevant proteins may include the one encoded by the mutated gene, or may both be encoded by different genes.
Identifier: FYPO:0005546
Synonyms: decreased protein binding during mitotic S phase; reduced protein-protein interaction during mitotic S phase
Parent terms: is a decreased protein-protein interaction

Genes whose perturbation gives this phenotype (1):
- ccq1 (shelterin complex HEAT repeat subunit Ccq1): ccq1-T93A (amino_acid_mutation, Not assayed or wild type, Western blot assay) PMID:27253066
